Transcription factor: sd (scalloped)
Species: Drosophila melanogaster
Database: UniBind robust binding sites
Method: ChIP-seq peaks with a well-placed motif match, within 500 bases of a transcription start site

Genes with a site, most supported first (369):
Cda5, lncRNA:CR45339, lncRNA:CR45340, INE-1{}1758, ND-15, BBS8, aru, Rim2, INE-1{}4949, CG2818, CG31955, INE-1{}4982, ft, snsl, cype, Ncoa6, lncRNA:CR44985, PDZ-GEF, Cpr, Pez, Rca1, snRNP-U1-70K, CR43142, Wnt6, RapGAP1,
CG7102, Spn28Db, pes, Btk, Pp2A-29B, Hnf4, eEF1delta, CG17104, dpr2, Stalker2{}1791, bun, lncRNA:CR45461, Hacd2, ics, lncRNA:CR44726, osp, ck, CG33679, lncRNA:CR44863, 1360{}389, lncRNA:CR45354, grp, squ, Socs36E, grnd,
Cyp310a1, mRpL13, CG10602, CG10026, spi, lncRNA:CR43620, barr, lok, CG9331, sky, CG43739, CG9265, INE-1{}5355, INE-1{}4067, step, Tif-IA, Yeti, CG17883, gus, S{}635, Tc1-2{}2579, CG10465, 1360{}3623, CG30440, INE-1{}5091,
tRNA:Thr-AGT-1-2, Drat, lin, Pgi, CG18659, asRNA:CR44205, 14-3-3zeta, RpLP0-like, gem, lncRNA:CR46322, Sod3, exp, nemy, CG33468, CG33469, snoRNA:Me28S-C3227b, snoRNA:Me28S-C3227a, snoRNA:Me18S-C1366, Uhg5, hui, ckn, unc-5, Tirant{}834, Khc-73, Lis-1,
Ptp52F, clu, CG34460, lncRNA:CR45997, CG34193, CG5756, snoRNA:Psi18S-1347a, imd, Dp1, CG8929, lncRNA:CR45148, FBgn0265180, FBgn0265191, Egfr, CG30289, Synj, a, Gp150, lncRNA:CR44763, jbug, bs, asRNA:CR43257, emp, Pdk1, lncRNA:CR45805,
miple2, mthl9, lncRNA:CR46249, lncRNA:CR43334, emc, CG7879, Tmep, CG13917, CG9018, Svil, CG1146, msn, CG14966, kst, Drsl6, Chd64, mas, Src64B, asRNA:CR46005, lncRNA:CR45420, lncRNA:CR45419, dikar, CG7546, Sarm, Prim1,
CG7083, asRNA:CR43481, Or67a, Doc{}970, CG42673, mir-276a, FBtr0304432_df_nrg, FBtr0304433_df_nrg, lncRNA:CR44543, CG42671, rols, CG32100, Ptp69D, SmD1, CG32107, Adk2, stv, lncRNA:CR46032, Mpcp2, CG7255, CG7656, CG5151, CG32152, Su(P), CG4101,
Afg3l2, HB{}3969, UQCR-Q, CG46525, Nedd4, Eip74EF, ftz-f1, lncRNA:CR45939, Indy, CG11619, fal, INE-1{}4715, RhoGDI, kug, trbl, INE-1{}5372, INE-1{}5846, BS{}5861, Tirant{}1073, Pdss2, chb, AsnS, lncRNA:CR45956, P5CDh1, lncRNA:CR45237,
CG11438, alpha-Cat, INE-1{}4070, ND-AGGG, Set1, Dbp80, abs, lncRNA:CR44157, Hus1-like, ctrip, plh, CG1943, asRNA:CR45908, CD98hc, ps, mir-34, FBtr0304500_df_nrg, FBtr0472729_df_nrg, Nuak, Csk, CG4115, GstD1, CtBP, Npc2b, kibra,
tefu, Hsc70-4, Sb, lncRNA:CR45637, lncRNA:CR45638, lncRNA:iab8, kuk, CG31262, Pxt, Xrp1, FBgn0259704, FBgn0259705, Synd, SNF4Agamma, E2f1, lncRNA:CR46056, PolE1, snRNA:U1:95Ca, Syx1A, REPTOR, tld, lncRNA:CR46102, Ald1, CG6425, CG31076,
Cpr97Eb, mIF2, yem, Ctl2, stg, CG45544, lncRNA:CR45568, cindr, CycG, lncRNA:CR44091, pan, Ank, CG31998, Hcf, Asator, ND-49, Eph, MED26, mGluR, INE-1{}2772, 4E-T, G9a, CG3038, CG13377, CG17778,
arm, ph-d, sgg, kirre, Myc, lncRNA:CR44999, lncRNA:CR34335, CG2875, Mnt, Parg, CG3626, mir-982, mir-303, FBtr0304271_df_nrg, FBtr0304529_df_nrg, FBtr0472740_df_nrg, FBtr0472795_df_nrg, CG44774, AdamTS-B, CG4766, rux, MCTS1, sqh, dtn, CG3823,
dx, RpL7A, ogre, lncRNA:CR43837, CBP, CG43138, CG33181, Nrg, Zpr1, CG44532, lncRNA:CR45541, Gga, flw, Imp, Ran, dlg1, Drak, lncRNA:CR44556, CG1578, rudhira, lncRNA:CR32660, mdu, Tomosyn, CG2200, lncRNA:CR32636,
CG1640, CG1662, Ype, CG2691, NFAT, ben, Prp16, CG9095, HDAC6, CG9114, Rhp, lncRNA:CR44384, Myb, CG46440, MSBP, CG15916, exd, eIF5, CG46312, vap, CG12698, CG9992, CG4239, mthl1, SNRPG,
RhoGAP15B, wcy, CG5004, Chchd2, par-6, CG8188, raskol, CG7772, Vps4, Helena{}4937, phtm, CG14223, Cyp6v1, Ntf-2, lncRNA:flam, INE-1{}2044, Usp2, wap, lncRNA:CR43962
